Disease: ovarian serous carcinoma
Species: Drosophila melanogaster
Database: Alliance of Genome Resources disease annotations
Description: An ovarian carcinoma that has material basis in the lining of the ovary and produces a serum-like fluid.
Identifier: DOID:0050933
Synonyms: serous carcinoma of ovary
Parent terms: is a ovarian carcinoma
Evidence codes: IEA electronic annotation

Associated genes (5):
- CG43658 (uncharacterized protein): implicated via orthology, IEA based on ARHGEF10L (Hsa)
- CycG (Cyclin G): marker via orthology, IEA based on CCNG1 (Hsa)
- Fas2 (Fasciclin 2): marker via orthology, IEA based on NCAM1 (Hsa)
- Mkk4 (MAP kinase kinase 4): implicated via orthology, IEA based on MAP2K4 (Hsa)
- Pten (Phosphatase and tensin homolog): marker via orthology, IEA based on PTEN (Hsa)
